Pathway: NAD+ Signalling and Aging
Species: Mus musculus
Database: SMPDB, Enrichment Map gene sets
Identifier: SMP0084271
Note: members projected from human orthologs

Genes (11):
- Nmnat2 (nicotinamide nucleotide adenylyltransferase 2)
- Nmnat1 (nicotinamide nucleotide adenylyltransferase 1)
- Nadk (NAD kinase)
- Nampt (nicotinamide phosphoribosyltransferase)
- Nmnat3 (nicotinamide nucleotide adenylyltransferase 3)
- Nqo1 (NAD(P)H dehydrogenase, quinone 1)
- Npr1 (natriuretic peptide receptor 1)
- Rora (RAR-related orphan receptor alpha)
- Ppargc1a (peroxisome proliferative activated receptor, gamma, coactivator 1 alpha)
- Sirt1 (sirtuin 1)
- Clock (clock circadian regulator)
